rhabdomere morphogenesis (GO:0061541)
Drosophila melanogaster, FlyEnrichr library GO Biological Process GeneRIF

Set type: genes linked to the term through PubMed papers that mention both

Genes (19):
sdt, crb, didum, gl, Rab11, tsr, Khc, Pph13, oc, trpl, chp, shot, Rip11, 246495, spas, Abl, PQBP1, Ire1, eys
